# AUGCGCC

Organism: Homo sapiens
Source: miEAA, miRBase Seed family mature

microRNAs (1):
hsa-miR-4787-3p
